Mammarenavirus tamiamiense: curated Gene Ontology annotations
Source: UniProt-GOA
Evidence codes: ISS sequence or structural similarity

RNA-templated viral transcription (biological process, GO:0039696)
- L (RNA-directed RNA polymerase L): involved in, ISS
- N (Nucleoprotein): involved in, ISS

negative stranded viral RNA replication (biological process, GO:0039689)
- L: involved in, ISS
- N: involved in, ISS
